GO term: negative regulation of protein localization to nucleolus
Species: Macaca mulatta
Database: Gene Ontology annotations
Description: Any process that stops, prevents or reduces the frequency, rate or extent of protein localization to nucleolus.
Identifier: GO:1904750
Synonyms: down regulation of protein localisation in nucleolus; down regulation of protein localisation to nucleolus; down regulation of protein localization in nucleolus; down regulation of protein localization to nucleolus; down-regulation of protein localisation in nucleolus; down-regulation of protein localisation to nucleolus
Parent terms: is a negative regulation of protein localization to nucleus; is a regulation of protein localization to nucleolus
Regulates: negatively regulates protein localization to nucleolus
Aspect: biological process
Evidence codes: IEA electronic annotation

Genes annotated directly (1):
- POLR1A (RNA polymerase I subunit A): involved in, IEA
